AR (androgen receptor)
Homo sapiens, ChEA3 tissue library, retina

Content: genes co-expressed with the factor in samples of this tissue

Co-expressed genes (300):
SKINT1L, MTND6P14, AL356289.1, OR7E94P, ZNF774, LPAL2, CDH26, SEL1L2, ADGRF2P, KIR3DX1, SPATA2P1, MOSPD2, TRPM8, ABO, DIPK2B, OR4A14P, AL138479.3, HTN3, CA5A, TCAF2, CTC-281F24.3, MTCO3P17, RP11-128B16.5, GYG2P1, FCGR2B,
EPPIN, ANXA13, NECTIN4-AS1, NOS1, KIR2DL3, VWA3B, ADGRF1, AC008072.1, CEACAM22P, ARHGAP28, RP11-167N24.3, PPIAL4G, AC073065.3, TBC1D8B, USHBP1, ANKRD26P1, TPM3P9, MUC17, ANGPT4, PLA2G7, CNR2, ZNF19, MROH7, MTND5P35, KLHL6,
PRDM7, GABRP, CYP2B6, RP11-307A17.2, TMCO5B, ATAD3C, BTNL9, BLK, MTND5P3, EFCAB12, TLR10, RP11-9J18.1, HYKK, PLA2G2D, AC079753.4, ZNF556, WHAMMP2, ACSM5P1, IQCF3, CYP4F11, MTCYBP16, CRYBB2P1, OPRM1, HTN1, MTND5P32,
ACSM2A, ARHGAP15, TAC4, TNFRSF9, RP5-1000K24.2, SPN, RHOH, CYP4A11, ASB4, LINC00680, NAALADL2, TPRXL, ATP10B, FIRRM, AC079248.1, COL28A1, SPINK9, DNAH3, TRGV8, RCSD1, TTC34, POTEC, MTND5P9, ANKLE1, ADAMTS4,
SLC19A4P, RP11-749H20.3, CYP4F8, ASTN2, IDO2, RP11-402K9.1, OLR1, TESPA1, KLF8, SHISAL2A, MTCO3P13, LRRC77P, FBXO24, RP11-814E24.1, TNIP3, ABCA9, HOXB13, CD1A, LRRC74B, PRND, RP11-368M16.3, TMEM45A, RP11-526A4.1, MTND5P27, SHE,
KCNMB1, SLFN12L, SULT1B1, TG, KCNV1, OLA1P3, CYP2C9, ZNF200, HHLA1, FAM221A, KIAA2012, SFTPB, FGF13, CFAP251, CCDC30, PDE1B, BORCS8, SULT2A1, C4orf36, CSN2, CYP46A1, LHFPL5, GLIPR1L2, SSX2, CHP2,
MAB21L3, GRIN2B, MTND5P13, MOBP, SLC11A1, RPL3L, DPPA4, AP002962.1, WHAMMP3, INO80C, CASP10, FCRL5, SLC35E3, TMEM182, MS4A10, PATE2, ZNF506, GRAMD4P3, C5AR2, KRT26, AC004980.9, RP11-455G16.1, SPATA6L, ZKSCAN3, APELA,
VWA7, ANKRD20A19P, GOLGA2P11, AL596220.1, GNRHR2, ZSCAN30, SCML4, TPTEP1, MTCYBP7, PPP5D1P, SULT1C5P, ACSM2B, ZNF383, EFCAB5, FBXO15, MORN3, RP11-159F24.2, LINC02898, OFCC1, CD84, RBMY2FP, APOL4, MTND1P15, IYD, LILRB4,
TMPRSS11BNL, SMR3B, XAF1, RP11-169D4.4, HMGB1P17, ZNF675, AKR1B15, CTD-2311M21.2, NXNL2, MIA2, ATP9B, REXO1L1P, CACNB4, HRG, SPTLC3, BLOC1S6, KMO, LIMS3, MS4A2, KCNJ5, CHST12, HTRA4, KCNE4, SHC4, CAPS,
RP11-286N22.8, ERVFRD-3, PCDHA4, FRK, ORC4, NANOG, KCTD19, MTCO2P31, PACRGL, PTPRC, C8orf34, PATE4, AC007875.2, ZNF480, CFAP54, CIBAR2, FCRL3, NPB, CYB5R4, CPN2, TDRD12, DUX4, MIPOL1, TMEM212, NIBAN3,
SCIN, DACT3, FFAR4, C12orf76, RP11-1217F2.17, RP11-47I22.4, KATNAL2, LMNTD1, SLC38A6, PNLIPRP1, CCDC169, RAD51D, PLEKHM1P1, ITIH6, GOLGA6L7, ZDHHC15, MTCO1P11, TCEANC2, ZNF571, SRARP, CCN6, FAM153CP, MAS1, MORC4, KLRD1,
MUC3A, SLC2A5, NLRP8, SLC18A1, SIGLEC8, MZB1, TMEM213, ANKRD30B, GBP4, APOB, THUMPD1, RDH16, LALBA, CCDC122, SLC9A4, TSLIG3C, C4BPB, USP41P, GPRASP3P1, TOGARAM2, C5AR1, RP11-566K19.12, GSDMB, FAM47E, CHIAP2
